Kartagener syndrome
Caenorhabditis elegans, Alliance of Genome Resources disease annotations

A primary ciliary dyskinesia that is characterized by sinusitis, bronchiectasis and situs inversus with dextrocardia resulting from dysfunction of the cilia during embryologic development.

Identifier: DOID:0050144
Synonyms: dextrocardia, bronchiectasis, and sinusitis; immotile cilia syndrome, Kartagener type; Kartagener's syndrome; Kartagener's Triad; Kartageners syndrome; Kartageners triad
Parent terms: is a Respiratory System Abnormalities; is a primary ciliary dyskinesia; is a bronchiectasis; is a dextrocardia
Evidence codes: IEA electronic annotation

Associated genes (2):
- apb-1 (AP complex subunit beta): implicated via orthology, IEA based on Ap1b1 (Mmu)
- slt-1 (Slit homolog 1 protein): implicated via orthology, IEA based on Slit2 (Mmu)
